GOMF_3_BETA_HYDROXY_5_BETA_STEROID_DEHYDROGENASE_NADPPLUS_ACTIVITY
Mus musculus, MSigDB 2026.2.Mm, GO molecular function

3-beta-hydroxy-5-beta-steroid dehydrogenase (NADP+) activity

Exact source: GO:0033703

Members (10):
Akr1c18, Akr1c20, Akr1c14, Akr1c19, Dhrs4, Akr1c12, Akr1c21, Akr1c6, Akr1c13, Akr1cl
